ZNF282
Homo sapiens, Harmonizome dataset Pathway Commons Protein-Protein Interactions

zinc finger protein 282.  (NCBI Entrez Gene Database, 8427)

Link: http://www.ncbi.nlm.nih.gov/gene/8427
Set type: interacting protein
Association: protein-protein associations from low-throughput or high-throughput protein-protein interaction data
Measurement: association by data aggregation

Genes (81):
- DNAJC9 (DnaJ heat shock protein family (Hsp40) member C9)
- HOXC9 (homeobox C9)
- PDCD2L (programmed cell death 2 like)
- SUMO2 (small ubiquitin like modifier 2)
- MRPS21 (mitochondrial ribosomal protein S21)
- MAPKAPK5 (MAPK activated protein kinase 5)
- PARK7 (Parkinsonism associated deglycase)
- SLC5A3 (solute carrier family 5 member 3)
- MRPL41 (mitochondrial ribosomal protein L41)
- RANGAP1 (Ran GTPase activating protein 1)
- C11orf58 (chromosome 11 open reading frame 58)
- DMWD (DM1 locus, WD repeat containing)
- UBC (ubiquitin C)
- AASDHPPT (aminoadipate-semialdehyde dehydrogenase-phosphopantetheinyl transferase)
- PEX5 (peroxisomal biogenesis factor 5)
- MEPCE (methylphosphate capping enzyme)
- GPN3 (GPN-loop GTPase 3)
- CSNK2A1 (casein kinase 2 alpha 1)
- TK1 (thymidine kinase 1)
- MRPS11 (mitochondrial ribosomal protein S11)
- UBA5 (ubiquitin like modifier activating enzyme 5)
- POLR2G (RNA polymerase II subunit G)
- FTO (FTO alpha-ketoglutarate dependent dioxygenase)
- ALKBH2 (alkB homolog 2, alpha-ketoglutarate dependent dioxygenase)
- SLX4 (SLX4 structure-specific endonuclease subunit)
- RRBP1 (ribosome binding protein 1)
- PPP2R2C (protein phosphatase 2 regulatory subunit Bgamma)
- MRPL44 (mitochondrial ribosomal protein L44)
- CWC15 (CWC15 spliceosome associated protein)
- DDX24 (DEAD-box helicase 24)
- UBE2O (ubiquitin conjugating enzyme E2 O)
- NUP188 (nucleoporin 188)
- MRPL15 (mitochondrial ribosomal protein L15)
- GPATCH4 (G-patch domain containing 4 (gene/pseudogene))
- RNF138 (ring finger protein 138)
- ATG7 (autophagy related 7)
- SLX1B (structure-specific endonuclease subunit SLX1B)
- NRDC (nardilysin convertase)
- EPB41L3 (erythrocyte membrane protein band 4.1 like 3)
- PRPF31 (pre-mRNA processing factor 31)
- CHEK1 (checkpoint kinase 1)
- GNPAT (glyceronephosphate O-acyltransferase)
- PLS3 (plastin 3)
- HCFC1 (host cell factor C1)
- NUP93 (nucleoporin 93)
- GFM1 (G elongation factor mitochondrial 1)
- PKN1 (protein kinase N1)
- PPM1G (protein phosphatase, Mg2+/Mn2+ dependent 1G)
- PPP2R2D (protein phosphatase 2 regulatory subunit Bdelta)
- PARP1 (poly(ADP-ribose) polymerase 1)
- LRRC1 (leucine rich repeat containing 1)
- CSNK2B (casein kinase 2 beta)
- LARP7 (La ribonucleoprotein 7, transcriptional regulator)
- TCOF1 (treacle ribosome biogenesis factor 1)
- TTLL12 (tubulin tyrosine ligase like 12)
- PIK3CG (phosphatidylinositol-4,5-bisphosphate 3-kinase catalytic subunit gamma)
- DEPDC7 (DEP domain containing 7)
- GPHN (gephyrin)
- HOXB9 (homeobox B9)
- ANKRD17 (ankyrin repeat domain 17)
- SART1 (spliceosome associated factor 1, recruiter of U4/U6.U5 tri-snRNP)
- RAD54L2 (RAD54 like 2)
- MICU1 (mitochondrial calcium uptake 1)
- GYS1 (glycogen synthase 1)
- MRPL9 (mitochondrial ribosomal protein L9)
- PSME3IP1 (proteasome activator subunit 3 interacting protein 1)
- SDE2 (spliceosome associated SDE2)
- RNH1 (ribonuclease/angiogenin inhibitor 1)
- MRPS31 (mitochondrial ribosomal protein S31)
- CTTN (cortactin)
- SCRIB (scribble planar cell polarity protein)
- AHCYL2 (adenosylhomocysteinase like 2)
- FARSB (phenylalanyl-tRNA synthetase subunit beta)
- PIN1 (peptidylprolyl cis/trans isomerase, NIMA-interacting 1)
- AKAP11 (A-kinase anchoring protein 11)
- GFM2 (GTP dependent ribosome recycling factor mitochondrial GFM2)
- UBR5 (ubiquitin protein ligase E3 component n-recognin 5)
- MRPL58 (mitochondrial ribosomal protein L58)
- MRPS16 (mitochondrial ribosomal protein S16)
- CNN3 (calponin 3)
- TBC1D4 (TBC1 domain family member 4)
